# PI3K-IN-30

Organism: Homo sapiens
Source: Probes & Drugs

Targets (4):
- PIK3CA (phosphatidylinositol-4,5-bisphosphate 3-kinase catalytic subunit alpha): biochemical pActivity 8.29
- PIK3CG (phosphatidylinositol-4,5-bisphosphate 3-kinase catalytic subunit gamma): biochemical pActivity 7.51
- PIK3CB (phosphatidylinositol-4,5-bisphosphate 3-kinase catalytic subunit beta): biochemical pActivity 6.87
- PIK3CD (phosphatidylinositol-4,5-bisphosphate 3-kinase catalytic subunit delta): biochemical pActivity 8.05
